microRNA: mmu-miR-7216-5p
Species: Mus musculus
Database: DIANA-TarBase v9

Targets supported by HITS-CLIP (5):
Msmo1, Phf21a, Rack1, Rnf111, Yeats2
